# glycerophosphocholine cholinephosphodiesterase activity

Organism: Mus musculus
Source: Gene Ontology annotations
Aspect: molecular function
Evidence codes: EXP inferred from experiment; IBA biological aspect of ancestor; IEA electronic annotation; IMP mutant phenotype; ISO sequence orthology; ISS sequence or structural similarity

Catalysis of the reaction: sn-glycero-3-phosphocholine + H2O = choline phosphate + glycerol + H+.

Genes annotated directly (1):
- Enpp6 (ectonucleotide pyrophosphatase/phosphodiesterase 6): enables, EXP PMID:15788404; IMP PMID:26888014; IEA; ISS; 2 more

Identifier: GO:0047390
Parent terms: is a phosphoric diester hydrolase activity
